Organism: Homo sapiens
Source: Enrichr library Tabula Sapiens
Set type: marker genes of a cell type
Resource: https://tabula-sapiens-portal.ds.czbiohub.org/

Genes (100):
- ACKR1 (atypical chemokine receptor 1 (Duffy blood group))
- ACTG1 (actin gamma 1)
- ADIRF (adipogenesis regulatory factor)
- B2M (beta-2-microglobulin)
- CAV1 (caveolin 1)
- CLDN5 (claudin 5)
- CLU (clusterin)
- EEF1A1 (eukaryotic translation elongation factor 1 alpha 1)
- EIF1 (eukaryotic translation initiation factor 1)
- EPAS1 (endothelial PAS domain protein 1)
- FAU (FAU ubiquitin like and ribosomal protein S30 fusion)
- FCN3 (ficolin 3)
- FTH1 (ferritin heavy chain 1)
- FTL (ferritin light chain)
- GSN (gelsolin)
- H3-3B (H3.3 histone B)
- HLA-B (major histocompatibility complex, class I, B)
- HLA-E (major histocompatibility complex, class I, E)
- ID1 (inhibitor of DNA binding 1)
- IFI27 (interferon alpha inducible protein 27)
- IFITM3 (interferon induced transmembrane protein 3)
- IGFBP7 (insulin like growth factor binding protein 7)
- ITM2B (integral membrane protein 2B)
- LIFR (LIF receptor subunit alpha)
- MGP (matrix Gla protein)
- MT-ATP6 (mitochondrially encoded ATP synthase 6)
- MT-CO1 (mitochondrially encoded cytochrome c oxidase I)
- MT-CO2 (mitochondrially encoded cytochrome c oxidase II)
- MT-CO3 (mitochondrially encoded cytochrome c oxidase III)
- MT-CYB (mitochondrially encoded cytochrome b)
- MT-ND2 (mitochondrially encoded NADH dehydrogenase 2)
- MT-ND3 (mitochondrially encoded NADH dehydrogenase 3)
- MT-ND4 (mitochondrially encoded NADH dehydrogenase 4)
- MT2A (metallothionein 2A)
- MYL12A (myosin light chain 12A)
- MYL6 (myosin light chain 6)
- NACA (nascent polypeptide associated complex subunit alpha)
- PRSS23 (serine protease 23)
- PTMA (prothymosin alpha)
- RPL11 (ribosomal protein L11)
- RPL12 (ribosomal protein L12)
- RPL13A (ribosomal protein L13a)
- RPL14 (ribosomal protein L14)
- RPL15 (ribosomal protein L15)
- RPL18 (ribosomal protein L18)
- RPL18A (ribosomal protein L18a)
- RPL19 (ribosomal protein L19)
- RPL21 (ribosomal protein L21)
- RPL26 (ribosomal protein L26)
- RPL28 (ribosomal protein L28)
- RPL29 (ribosomal protein L29)
- RPL3 (ribosomal protein L3)
- RPL30 (ribosomal protein L30)
- RPL32 (ribosomal protein L32)
- RPL34 (ribosomal protein L34)
- RPL35A (ribosomal protein L35a)
- RPL36 (ribosomal protein L36)
- RPL37 (ribosomal protein L37)
- RPL37A (ribosomal protein L37a)
- RPL39 (ribosomal protein L39)
- RPL41 (ribosomal protein L41)
- RPL5 (ribosomal protein L5)
- RPL7A (ribosomal protein L7a)
- RPL8 (ribosomal protein L8)
- RPL9 (ribosomal protein L9)
- RPLP1 (ribosomal protein lateral stalk subunit P1)
- RPLP2 (ribosomal protein lateral stalk subunit P2)
- RPS11 (ribosomal protein S11)
- RPS13 (ribosomal protein S13)
- RPS14 (ribosomal protein S14)
- RPS15 (ribosomal protein S15)
- RPS15A (ribosomal protein S15a)
- RPS16 (ribosomal protein S16)
- RPS18 (ribosomal protein S18)
- RPS19 (ribosomal protein S19)
- RPS2 (ribosomal protein S2)
- RPS23 (ribosomal protein S23)
- RPS24 (ribosomal protein S24)
- RPS27 (ribosomal protein S27)
- RPS27A (ribosomal protein S27a)
- RPS28 (ribosomal protein S28)
- RPS3 (ribosomal protein S3)
- RPS3A (ribosomal protein S3A)
- RPS4X (ribosomal protein S4 X-linked)
- RPS6 (ribosomal protein S6)
- RPS7 (ribosomal protein S7)
- RPS8 (ribosomal protein S8)
- RPS9 (ribosomal protein S9)
- S100A10 (S100 calcium binding protein A10)
- S100A6 (S100 calcium binding protein A6)
- SOCS3 (suppressor of cytokine signaling 3)
- SPARCL1 (SPARC like 1)
- TIMP3 (TIMP metallopeptidase inhibitor 3)
- TMSB10 (thymosin beta 10)
- TMSB4X (thymosin beta 4 X-linked)
- TPT1 (tumor protein, translationally-controlled 1)
- TXNIP (thioredoxin interacting protein)
- VIM (vimentin)
- VWF (von Willebrand factor)
- ZFP36 (ZFP36 zinc finger CCCH-type)

Set: Lung-vein Endothelial Cell
